Organism: Homo sapiens
Source: Enrichr library ENCODE TF ChIP-seq 2015
Set type: target genes near binding peaks of a transcription factor in ChIP experiments
Resource: http://genome.ucsc.edu/ENCODE/downloads.html

Genes (1702):
MRPL39, WASHC5, MRPL37, SKIC8, NARS1, ZNF266, KLHL24, KIF20B, POLR1E, DCUN1D2, DDX19A, SNX4, SNORD83A, C15orf61, CTU2, KCTD12, LTV1, ARMCX2, CTDSPL2, MGAT4B, MRPS9, MAGEH1, OSR2, NXT1, MLXIP,
GLI4, RAB28, PAPOLA, SAR1B, STX12, SLC35G1, TP53BP1, RNF20, ZNF510, B4GALT4, STK16, ZFAND5, SLC50A1, TUBB2A, ZNF529, DEMA1, DDA1, LOC100507032, MAN2B2, RPF2, LOC401397, SHLD1, SIRT6, C1orf50, GMPPA,
TAF5, HAX1, GTF2H2, CNIH4, FAM91A1, ZC3H7B, PEX11G, SLC66A1, FAM90A1, MAP7D1, URB2, IL2RB, CDC6, WDR3, TAF1B, UAP1L1, H2AC13, ZNF696, IPO8, HILPDA, CPSF6, PGS1, QRSL1, FAM227B, CCDC66,
PANX1, GDE1, RAF1, RABL2B, WASL, TTC14, SENP5, GTSF1, CDYL2, SUGP2, BAG1, UGGT2, EIF4EBP2, FNBP4, PSMD6, TAF11, MANEAL, CDKN3, LOC440434, SDR42E1, EIF4A3, SUDS3, GLT8D1, ZNF227, COA6,
TRIM14, SNAI1, MCUR1, ARFGEF1, COCH, TSG101, WDFY1, DIAPH1, HOMEZ, BCKDK, GYPC, SLC52A2, KAT6B, CDADC1, RIN3, ZNF432, SPIN2B, POLR1F, BATF, MMS22L, CENPL, APOL1, SIAH2, PTPDC1, DUS4L,
SACM1L, PPIE, ZNF844, ADAM22, RBBP9, SEC22B, GK5, PDCD11, MARK3, ZNF264, ZNF501, FRMD8, COMMD1, PSMA8, VWA8, PIGT, CASP4, ZNF600, NIPA1, TLCD3A, DDX60L, PPP2R3C, INTS12, ZNF530, PTPN22,
SPAG16, FOXN3, GADD45G, TEFM, ECHS1, AKAP17A, GNAI3, TMEM126A, CRBN, MIR4482, ALG5, USP24, IDH2, OLMALINC, ZKSCAN8, MORC2-AS1, MRPS10, TALDO1, TRIM11, MECR, UGP2, LOC728739, FPGT, NCKAP1L, MRPS17,
BRF2, CNDP2, FAM204A, ABHD5, ATP1B1, TBC1D19, RARS2, STOML2, MARCHF5, ARHGAP45, SMDT1, HSD17B7, MCUB, ZBTB3, IL15, GPR25, BRAP, FOXRED1, ALPK1, SNAPIN, TMEM177, OGFR, MLLT3, PCBD2, POLDIP3,
ANKZF1, SNURF, MIR572, BRMS1, MRM3, DHODH, UBA3, RGS2, CAB39, CPD, LARS2, GUSBP5, CENPC, YIPF2, YWHAB, ZNF780B, DNLZ, USP46, ZNF225, ANKRD54, SLTM, C8orf82, NELFA, MSMO1, BTN3A1,
NOSIP, ARNT, TYW3, ZFP41, SUN2, ATP6V1H, ALG11, URM1, NT5DC3, MRPL33, MIR484, USP14, PIGX, PPP2R1B, CHD8, CPSF4, ADM, TSNAX, ISOC1, PAFAH1B2, MED28, DENND10P1, LOC100131067, SLC25A36, CDIP1,
C8orf76, DTWD2, ZNF41, GPATCH2, TWSG1, CRLS1, SAP18, ZC3HAV1, NUDT21, PEX14, TDG, RCC1L, BTBD10, RPE, TMEM39A, ANAPC13, ZNF252P, FSD1L, POLR1C, KLHDC1, RNFT1, SDHA, ROCK2, TSN, PDZD11,
PHF23, ASB2, HTATIP2, UBE2L3, EBPL, LRRC40, METTL5, CLUHP3, TMEM214, FBXL6, SUMO1, ZNF350, CARMIL2, SOAT1, ZSCAN32, HTT-AS, CARS1, PARP8, DNAL1, QARS, POLK, STARD3NL, DYNLT3, NSMCE2, KDM4A,
AGPAT4, UCHL1, HDAC2, TMX4, AMACR, LIN7C, TRIM44, PLRG1, PDXDC1, TUFT1, SLC30A9, SGO2, ABRAXAS1, FAM43A, FLJ33065, CRTC1, MIR3615, SMIM8, ARMCX3, CSTF3, MCAT, CD93, DIS3L2, PKIG, GRPEL2,
RPUSD4, LDB1, RPRD2, POP5, SPRTN, TRIP4, BTD, SNAPC3, COQ10B, C12orf60, JPX, ZNF143, GOLGB1, SNAPC1, CCT3, SPIN3, ZNF256, CIRSR, TTC1, ZFP30, ADGRG5, METTL26, TXNL1, LINC01547, AP1AR,
SMARCD1, IL10RA, NET1, LRP10, LOC100507240, SUFU, PI4KA, MRPL28, DNAJB6, LUZP1, EXOSC4, ESYT2, HNRNPA0, ANXA4, SEC16A, TOMM7, SLC39A14, KIAA1143, NDUFAF7, PIGH, ELOVL6, ZSCAN30, INTS1, RAB4A, RNF207,
SLC67A2, TOMM34, VPS53, RPAP2, N4BP3, DCP1A, POLH, CWC15, RNU5D-1, INPP5E, ESPL1, INTS9, SURF2, MNDA, PARP10, SNORA18, DAAM1, CCDC22, CUX1, MIA3, TRAPPC11, SYS1-DBNDD2, TMEM106B, UBAP2, RBIS,
KCNK5, LARS1, LAMTOR4, CMC1, UQCRHL, GTF2H2B, STRAP, PTPRC, NAA20, NDUFA1, DSN1, SLAIN1, FRS2, CNTROB, LEKR1, PSMD9, POLR2H, SECISBP2L, LMTK2, RLF, IRF8, CNOT11, HSD17B7P2, BCAS2, EFCAB14,
LRWD1, GEMIN7, TICAM2, VEZT, COA1, DPH3, LINC-PINT, TERF1, DHX57, SMAP1, PAIP2, ZNF136, SLC25A46, GARS1, KLHL23, NRBP1, RPAP3, LRRC57, KLF16, PTGES3, MRPS11, NDUFB6, GLCE, EXOSC2, AKR1A1,
APOBEC3F, PALS2, ECE1, GATD1, HMOX1, TUBA1A, GLOD4, RRP1, PARPBP, UTP18, CYRIB, PSTPIP2, ARMCX6, CBLL1, ASAH2B, CNOT10, CSTF2, CCDC43, CDKN2C, TM2D3, CALCOCO2, C6orf52, PPM1B, MED21, CEBPG,
IFT122, TBXAS1, MSH2, BCL2L11, SH3BGR, NANP, KNL1, ALKBH1, CDKL5, FANCD2, RPS19BP1, TRMT5, ZNF577, NFATC2IP, RASSF1, LRRC73, LOC100128398, SEMA6A, DPF2, KYAT1, TXNDC12, DDX20, DCTN3, TBC1D10C, ZSCAN12,
MCOLN1, TIMM9, GOLIM4, DTYMK, PPP2CB, RARS1, RBM23, CYB561D2, ZPR1, MCFD2, PDLIM5, MRS2, ANAPC1, ZNF595, CMTM3, ZNF273, GSTT1, KDM4D, ERCC1, SNORD53, SPATS2, HECTD3, DENND1B, FOXJ2, KDM4B,
RINL, IL17RA, SELENOK, MED4, ZNF211, SLC22A5, CCDC77, LEMD3, POLR2F, G2E3, LOC401588, MRPL52, PJA2, NHLRC3, TSNAX-DISC1, RGPD5, SNRNP27, RDM1, IRAG1-AS1, LOC100287765, ETV3, SPTY2D1, PLPBP, TTK, SNRNP48,
RANBP6, R3HCC1, FOSL2, TBCB, TEX22, CCDC34, ZNF687, ZC3HC1, OFD1, TCTN1, SLAMF7, PLOD1, SLC35E3, STRN3, MIMS1, LIMK2, ANKRD34A, RECQL, SNX11, HPS3, EDRF1, TUBD1, PCID2, C5orf63, SPG21,
GORAB, ZNF445, NDEL1, SRSF9, LOC255512, COPG2, METTL6, ABHD13, ZNF408, SRFBP1, PEX12, CENPK, HCFC2, LONP2, FBXO21, CYB5R5, RHOV, MNAT1, PAK4, TXNRD2, DDX46, GSTK1, SLC25A43, MOCS2, KLHL18,
LOC100131234, COQ4, NF1, CTNNBL1, CHTF8, RRS1, CD69, BTK, GCH1, GALNT4, FBXO28, PDCD2L, ANKHD1, BTRC, CSNK1G3, CYTH4, SQOR, IMPA1, SPIN4, FPGT-TNNI3K, XYLB, HELB, AGPS, HMGXB4, EIF1AX,
GPAT2, YAE1, LTA4H, ZBTB6, PIK3C3, CDC73, ERGIC3, CD46, TBC1D7, STIM2, ANKRD44, ZNF35, LOC100288846, ZNF284, NDE1, RCN2, MRPL22, RACGAP1, DNAAF8, UBE2T, SPMIP4, NOC4L, AP2M1, SLU7, COQ5,
DEPDC1B, ZNF271P, ASXL2, WDCP, CD19, NUP43, ZNF346, PTTG1IP, GPRASP3, SYCE2, ACTR6, PIK3R3, DNAJC16, GSPT2, RWDD2B, GDAP2, C16orf46, MANEA, NUP50, SIN3B, ARSG, EIPR1, LOC100507173, EOLA2, GNA13,
SYNJ1, ZNF426, MIR4453, BCAR3, CCDC80, LOC284408, PPP4R3B, ZNF169, CCDC126, RNF139, THSD1P1, NCKIPSD, UPF1, CCS, LILRB1, SH2D2A, C5orf22, DCAF15, LOC554206, ZNF296, PI4KAP2, ZNF845, GFM2, EIF4G3, TSEN2,
VAMP4, ZNF92, NUDT9, ZSCAN23, CSNK1G1, SLC9B1, XRRA1, VMAC, MRPS18A, TMEM35B, CENPO, SLC25A33, NAGK, FNDC3B, TELO2, ZDHHC3, DDX52, APBB1IP, SMAD4, BCAT2, ADISSP, SUCLA2, SKIC3, WDR35, INTS3,
STOML1, EDF1, ABCA5, PDIA4, COMMD2, ZNF230, C1orf52, DNASE2, FKBP15, ZCCHC9, CDC23, ZNF491, ZBTB48, NAT9, DNAJC19, PRDM1, HAUS5, TMEM184C, LOC100505687, ZNF461, RAB11A, LETM1, MTERF1, HAUS2, ZBTB49,
BAIAP2, SC5D, UQCRC1, APMAP, FIG4, LOC729506, NISCH, DR1, CPEB3, FAM110A, EFHD2, CLASP2, VTA1, WDR76, AK9, RSL1D1, FDX1, PGBD1, POLR3E, SNRNP40, SUOX, ARMC5, AP3B1, UBE3C, PLAC8,
WDR18, DDX10, MRPS27, COMMD4, FCGR2C, ZNF382, GRAP, LOC387723, NHERF1, CCNA2, RAB12, ZBTB40, REPS1, BPNT2, PFDN5, CWC22, SKA3, ABHD14A-ACY1, C22orf23, AKAP9, SSU72, FAM218A, PICK1, LRRFIP2, BLMH,
SLC37A3, CEP20, LOC728752, ICMT, UBE2A, CFAP20, SESN2, FLJ30679, SPCS2, RAP1B, ZNF441, ERI1, CWF19L1, TWF1, HMSD, SMC3, RRM1, UBXN2A, TOMM22, YARS1, GOT1, CARINH, STRIP1, HOXA9, NLRP1,
DNAJC30, NENF, ZNF275, ZNF17, AP3M1, CWF19L2, AP1B1, MED1, MS4A1, NPHP3-AS1, COP1, PLSCR3, PRICKLE3, THYN1, DNAJA3, POLD3, NLRC3, TBK1, SPRED2, DHRS12, PDP2, PEDS1, AP5M1, FBF1, PEDS1-UBE2V1,
ARB2A, VNN2, POLR3F, MED10, DFFB, TMEM138, SLC7A11, NT5M, NDUFB3, PSMD1, ANKRA2, MRPL38, ZBED5, LOC253039, MALSU1, HADH, SNF8, METTL25, RTN3, CUL2, IL12RB1, AFF3, UBXN1, GFPT1, LAS1L,
POLA1, MEGF8, MIR4707, COPS6, HNRNPA1L2, DCAF5, HNRNPM, FUT2BP, ZNF674, UBE4A, COX6B1, SNORA7B, CCDC9, ING1, TIMM22, TMEM167A, EEFSEC, GGCT, SIKE1, MIR3928, PIAS4, ANO9, LIX1L, PLA2G15, SLC37A2,
UBE2W, NSUN6, TNFRSF1B, C6orf89, HIF1AN, FKBP3, SETDB1, RIOK1, ZSCAN9, ALAS1, SPN, ZC3H11A, MUL1, HDIP1, MRPL30, RWDD3, CUL3, EXOSC7, ABCB8, IGHMBP2, UEVLD, ASCC2, TVP23B, SDF2L1, UTP23,
NDUFAF1, NDUFB5, PPHLN1, SLC9A1, MBIP, VAV2, MTHFD2L, PDLIM7, SMIM11, DDOST, MRPL9, SLC25A44, TMEM87A, RTTN, EHHADH, HSPA14, SELENOW, AHCYL1, SLF1, TSFM, PLXNB2, ZCRB1, RER1, TRAPPC10, ZSWIM6,
IFT88, ZSWIM1, YIF1A, PSMD7, ABCB7, ABT1, DCAF8, LOC642852, IFNAR1, THAP9, LOC100506714, ZNF700, NSMCE1, NXPE3, ACSF3, GCLM, UBL5, RBM45, DARS2, MRPL43, ZNF397, PRAF2, ARHGAP18, RGS5, CAMLG,
RFC3, SNX14, RABGAP1L, DDX47, IFI44, SAR1A, MTMR2, CCDC57, DBF4B, SLC20A1, ZNF511, ZNF37A, TWNK, ALS2, CTNNB1, EIF3E, GLDC, ACAD10, LIG4, RAB6A, CCDC138, RRP15, LNP1, ADAMTS6, EXOSC8,
CTNNBIP1, RSBN1, UBR1, TRIM61, MRPS23, NDUFAF6, TBCE, MEA1, CERS6, KIAA0319L, SBNO2, EYA2, ZNF281, TSPYL2, MDH2, SNX27, TBC1D15, TMEM120A, ZNF682, KAT2B, USP39, FLYWCH1, LRRIQ3, ASB1, MCRIP2,
NUSAP1, ALKBH3, GPATCH8, CHCHD2, MAPK8IP3, SNORD6, CIAO2B, SCD, EXOC4, DHDDS, NBAS, SNX29, BNIP3L, DNAJC25, ENDOD1, GOSR2, RNF141, NSL1, KLF2, PRKCB, NOPCHAP1, SLC26A6, MIR2116, ARFGAP3, NDUFAB1,
TTC27, SHFL, PLXNC1, MIS18A, ATP5PO, ZRSR2, MIR658, EXO5, DISP1, CEP104, KLF10, ADAM17, RWDD4, SNX3, MIGA1, ARMC6, UBE2E2, ZNF551, UFD1, GLG1, SLC38A6, AFF4, TMEM14A, TAF1A, TOP3B,
GUSBP2, C7orf25, MARCHF8, POLR2L, SNORA8, ZNF610, AP5S1, RNF185, UGDH, HBP1, PRPF18, ZNF254, PSMA6, TMED8, ACAT1, CSTPP1, AP2B1, TTYH2, SLC25A4, TMEM38B, WDR89, VPS11, MRPL21, PDK1, ARAF,
FGF7P6, LAGE3, SUPT5H, WDR45, ADSL, KDM5B, KATNIP, KIAA0825, HLA-DRB5, ANKHD1-EIF4EBP3, BLNK, URGCP-MRPS24, ATP5PD, ASH2L, ZNHIT6, SNORD97, FAM149B1, ALKBH2, EIF3F, TCAIM, APOOL, NPRL3, NRDC, ATG4D, FLVCR1-DT,
PET117, ATP5IF1, MOGS, NFE2L1, ENTPD4, ZNF585A, KLHL6, EMC2, AAR2, ATP2C1, TMEM53, RNU5E-1, ZNF620, FBXO10, C3orf62, EIF1B, ZNF234, ZNF582, DAGLB, UBXN7, FAR1, SUN1, GRAPL, ZNF564, TNFRSF13C,
NDUFV1, ZNF875, GTF3C6, PPP2CA, LOC730101, NMB, ZNF784, UBR3, TDP2, BCLAF1, ZWINT, CIAO1, ABCD1, DIAPH3, C9orf78, SUMF1, PIP4K2C, RNF166, OSBPL8, LYAR, DCDC2B, PAGR1, HPD, HEATR5A, LOC100507634,
SDHAF4, OAS3, YKT6, STAT2, SGPP1, ZNF25, WAS, ZNF442, C19orf25, CHAF1A, C1D, PBK, UBE2D4, MT1X, UTP14A, SHMT1, TMX3, TNFRSF10D, NOA1, ZNF490, FCER1G, SLC38A9, CETN3, ZNF548, PTTG1,
ZSCAN16, COG8, ATG14, ESR2, RNF41, CEBPZ, SGSM3, UBA6, ZNF843, LY9, RNF149, KPNA5, H2AC7, ZNF182, CD81, POLDIP2, UBE2S, CDKAL1, NT5C, BOLA1, DLST, ZNF197, ZXDC, SLC35F5, ZNF791,
RGS14, MTHFSD, IFT56, LSM11, ATP1A1, USP15, DUS1L, CIP2A, SAP30BP, AIG1, PMEL, CIB1, PDSS2, SMG8, HES1, MIR1181, IFI6, IER5L, BUB1B, METTL2B, ARL4D, NARF, MIR423, CCDC152, PRPSAP2,
EP400, MNS1, LOC100507299, MAP2K4, KATNBL1, FASTKD3, WIPI2, URGCP, LCLAT1, APOBEC3C, MRPL46, XRN1, CSF1, ABCF2, UNC50, SMNDC1, ACOT9, NPC1, CHSY1, FEN1, CEP55, UGGT1, SRP14, SPRYD7, ITSN2,
FAIM, SLC9A7, TIMM17A, SOCS4, UNC93B1, FLCN, YIPF5, PIGK, MIS18BP1, H3C4, OSBPL11, KRABD4, ZNF586, KANSL3, BBS1, LOC100507600, EPHX2, ZKSCAN4, SLC7A6OS, ECHDC2, ENSA, ARMC1, RSAD1, THOC2, SACK1D,
RPL39L, LEO1, ZNF684, MIRLET7A1, NUP85, PSMD11, SLIRP, POFUT1, ORC3, GLRX3, KHSRP, FKTN, LOC100130275, MAP1S, H2BC11, NCAPH2, KAT2A, ADCK5, ARHGEF18, GGACT, MIR27A, ZFP82, CCDC121, LRRC8A, MTARC2,
NR1H2, TNFSF13, AIFM1, ABHD17A, ATP10D, TMEM141, PGM2, SRSF11, ATF1, DNAJC1, NAA16, EIF2B2, COX10, TMEM39B, HSP90AA1, RTL8A, MIR3188, KIF9, RTF2, CEP68, CCDC174, MELK, ARF3, HCK, DDX50,
SPRYD4, ZNF707, RRAGA, LOC100129046, UTP20, TCP11L1, NGDN, PCYOX1L, S100A13, LUC7L3, ZNF45, TSR2, GLB1L, POLR3GL, FIGNL1, XTBD1, CCSER1, FBXO46, GEMIN2, CYBB, ZNF436-AS1, COX6A1, TBCD, NPLOC4, INTS8,
RNF8, ZNF653, SLC5A6, UTP4, ERRFI1, MRPS24, OSBPL7, TBC1D20, LOC100130691, RUMY1, RUFY4, GNPDA2, ULK1, PLPP6, FHIT, CDK5RAP1, TFAM, ZNF585B, HEATR1, LOC654342, IFT52, GTF2I, EXOC5, ZSCAN21, IL6ST,
RFC1, CEP78, PI4K2A, BAG4, OCIAD2, TENT2, SRSF10, ITGAV, NAE1, CCDC117, LOC391322, PCP2, HIGD2B, NPHP1, TRMT1, TAF13, LRIG2, PRMT7, PTCD2, TBC1D22A, CFAP53, DGAT1, TXN2, LINC00426, MOB1B,
GTF2A2, ZNF14, CMSS1, CES2, POLR3A, DYNC2I1, PKD2, MTAP, NIF3L1, ABHD14A, CDPF1, TM9SF2, LOC100133957, ZNF621, ITPR1, LOC388906, MXD4, ZNF43, MIR19A, TAF2, TRIM4, GSTM1, TMEM161A, MRE11, RNGTT,
PSMC1, FAM117A, RTCA, ZNF826P, ACTR5, GATB, MRPL44, NANS, ARFGAP1, SLC35F6, GAK, TOX4, SKP1, C1orf35, OSTM1, POLR1A, TUBGCP4, SMIM26, MARS2, RIDA, HJURP, TOR1B, ZNF562, GPAM, TFIP11,
NSA2, NINJ2, LOC100505549, GET1, ZDHHC16, DSCC1, FSIP1, TRIT1, CCDC7, CHTF18, PHF20, TASP1, SWAP70, AGGF1, MCU, USP21, SAP30, MITD1, BCKDHB, CCR10, NRARP, ZBED11, BUD23, MON2, GALNT6,
RAI1, PWP1, ERAP1, FAM32A, PNPLA6, ZNF593, LETM2, LOC646626, DESI2, ZMAT1, MED27, HSD17B11, UTP6, IDH3G, FBXL5, TOR1AIP2, EXOC2, RNPC3, DDX23, TRMT10C, ZNF770, HPS6, NOL9, ZNF771, XIST,
PCYOX1, VPS37C, SCRN3, TP53TG1, CRYZL1, CCNI, CATSPERE, NABP2, COX7B, GEN1, RNF122, TIMM29, ERBB2, NSUN3, GOLGA4, PEAK1, FMC1, DNAJC25-GNG10, ACSL3, RND1, PAG1, POFUT2, UPP1, LXN, OTUD3,
ZSCAN20, RNU4ATAC, RAD18, CAPN7, ELP4, ZNF226, ECD, COG6, CHIC2, GTF3C4, NDUFS8, PHF21A, TEX10, L3MBTL2, EIF2S1, CSPP1, EMC4, NDUFA5, MMUT, CDK10, DRG2, SETD1A, WDR31, TIMM44, RICTOR,
SASS6, MAP3K7, ARHGEF39, ZBTB4, ZNF473, SLC25A15, NOD1, PDS5A, METTL2A, ZNF517, UQCC6, MPZL3, ZNF484, UAP1, MED8, ITGB3BP, CHMP5, GXYLT1, NDUFV3, RNMT, DDX19B, GRB2, TAF6L, MIR3667HG, DHX30,
PARD6B, PLD2, STEEP1, RSRC2, RWDD2A, LOC100134368, IFT22, PURPL, TTI1, ZNF460, PTCD3, CHRNA5, PSMB6, DNASE1L1, SIGMAR1, SLC25A16, SNORA80E, RAB7A, ABHD11, ZNF726, TOB2P1, THUMPD3, LOC257396, GON4L, ACTN4,
SEMA7A, DDX51, SPRING1, TLE3, PEX19, TXLNG, UBE3D, MBTPS2, FAM110B, UTP15, MBD5, B4GALT7, CHCHD1, SF3B5, ATP6V1C1, SHARPIN, CIAO3, POLR3C, XPO5, C2orf68, RNF11, STX5, MED9, PDCD1, IFRD2,
GPX4, PCCA, SMAD5, GBA1, RUBCN, NMD3, ZNF44, SPTLC1, PSME3, NOL6, CALCRL, MTRR, FGD2, BCL2L13, XAB2, ADPGK, LOC284385, UBA7, GTF2F2, TTF1, ACADSB, ERCC3, RANBP3, ZMYM1, PLK1,
KCTD3, KCNN3, RTN4IP1, ZNF410, CDC123, ULK4, PACRGL, NUMA1, TRAPPC2L, TSR3, ZNF718, TJAP1, NIPBL, MIR636, NOMO1, FUNDC1, SCG5, H2BC18, TATDN3, CHMP2B, STK38, LOC645166, MAGOHB, ATG4C, NIBAN3,
FAM222B, ATOX1

Gene set: POLR2AphosphoS5 GM12892 hg19
